Organism: Candida tropicalis MYA-3404
Source: Gene Ontology annotations
Aspect: molecular function
Evidence codes: IEA electronic annotation

Genes annotated directly (1):
- PEL1: enables, IEA

GO term: CDP-diacylglycerol-glycerol-3-phosphate 3-phosphatidyltransferase activity
Catalysis of the reaction: sn-glycerol 3-phosphate + CDP-diacylglycerol = 3-(3-sn-phosphatidyl)-sn-glycerol 1-phosphate + CMP + H+.
Identifier: GO:0008444
Parent terms: is a CDP-alcohol phosphatidyltransferase activity
